Organism: Homo sapiens
Source: HGNC gene groups

Members (1):
- NALCN (sodium leak channel, non-selective)

Gene group: Sodium leak channels, non selective (NALCN)
Identifier: HGNC group 283
Parent terms: subgroup of Sodium channels
